autosomal recessive nonsyndromic deafness 106
Homo sapiens, Alliance of Genome Resources disease annotations

An autosomal recessive nonsyndromic deafness that has material basis in homozygous mutation in the EPS8L2 gene on chromosome 11p15.

Identifier: DOID:0080261
Synonyms: autosomal recessive deafness 106; DFNB106; EPS8L2-related condition; EPS8L2-related disorders; hearing loss, autosomal recessive 106
Parent terms: is a autosomal recessive nonsyndromic deafness
Evidence codes: IAGP association of genotype and phenotype

Associated genes (1):
- EPS8L2 (EPS8 signaling adaptor L2): implicated, IAGP
